Organism: Homo sapiens
Source: Harmonizome dataset GO Biological Process Annotations 2015
Set type: biological process

Genes (76):
- ADA (adenosine deaminase)
- ADM (adrenomedullin)
- ADRA1A (adrenoceptor alpha 1A)
- ADRA1B (adrenoceptor alpha 1B)
- ADRB1 (adrenoceptor beta 1)
- AGTR2 (angiotensin II receptor type 2)
- AKAP9 (A-kinase anchoring protein 9)
- ANK2 (ankyrin 2)
- ATP2A2 (ATPase sarcoplasmic/endoplasmic reticulum Ca2+ transporting 2)
- AVPR1A (arginine vasopressin receptor 1A)
- CACNA1D (calcium voltage-gated channel subunit alpha1 D)
- CACNA1G (calcium voltage-gated channel subunit alpha1 G)
- CALCA (calcitonin related polypeptide alpha)
- CAMK2D (calcium/calmodulin dependent protein kinase II delta)
- CASQ2 (calsequestrin 2)
- CAV1 (caveolin 1)
- CAV3 (caveolin 3)
- CTNNA3 (catenin alpha 3)
- DMD (dystrophin)
- DRD2 (dopamine receptor D2)
- DSC2 (desmocollin 2)
- DSG2 (desmoglein 2)
- DSP (desmoplakin)
- EDN1 (endothelin 1)
- EDN2 (endothelin 2)
- EDN3 (endothelin 3)
- EPAS1 (endothelial PAS domain protein 1)
- FKBP1B (FKBP prolyl isomerase 1B)
- GJA5 (gap junction protein alpha 5)
- GPD1L (glycerol-3-phosphate dehydrogenase 1 like)
- HCN4 (hyperpolarization activated cyclic nucleotide gated potassium channel 4)
- HEY2 (hes related family bHLH transcription factor with YRPW motif 2)
- HRC (histidine rich calcium binding protein)
- IRX5 (iroquois homeobox 5)
- JUP (junction plakoglobin)
- KCNA5 (potassium voltage-gated channel subfamily A member 5)
- KCNE1 (potassium voltage-gated channel subfamily E regulatory subunit 1)
- KCNE2 (potassium voltage-gated channel subfamily E regulatory subunit 2)
- KCNE5 (potassium voltage-gated channel subfamily E regulatory subunit 5)
- KCNH2 (potassium voltage-gated channel subfamily H member 2)
- KCNJ2 (potassium inwardly rectifying channel subfamily J member 2)
- KCNQ1 (potassium voltage-gated channel subfamily Q member 1)
- MC3R (melanocortin 3 receptor)
- MYBPC3 (myosin binding protein C3)
- MYH6 (myosin heavy chain 6)
- MYH7 (myosin heavy chain 7)
- NOS1AP (nitric oxide synthase 1 adaptor protein)
- NPFF (neuropeptide FF-amide peptide precursor)
- NPPA (natriuretic peptide A)
- OXT (oxytocin/neurophysin I prepropeptide)
- PDE4D (phosphodiesterase 4D)
- PKP2 (plakophilin 2)
- PLN (phospholamban)
- POPDC1 (popeye domain cAMP effector 1)
- POPDC2 (popeye domain cAMP effector 2)
- PRKACA (protein kinase cAMP-activated catalytic subunit alpha)
- RANGRF (RAN guanine nucleotide release factor)
- RYR2 (ryanodine receptor 2)
- SCN10A (sodium voltage-gated channel alpha subunit 10)
- SCN1B (sodium voltage-gated channel beta subunit 1)
- SCN2B (sodium voltage-gated channel beta subunit 2)
- SCN3B (sodium voltage-gated channel beta subunit 3)
- SCN4B (sodium voltage-gated channel beta subunit 4)
- SCN5A (sodium voltage-gated channel alpha subunit 5)
- SEMA3A (semaphorin 3A)
- SLC8A1 (solute carrier family 8 member A1)
- SNTA1 (syntrophin alpha 1)
- SPTBN4 (spectrin beta, non-erythrocytic 4)
- SPX (spexin hormone)
- SREBF1 (sterol regulatory element binding transcription factor 1)
- SRI (sorcin)
- TAC1 (tachykinin precursor 1)
- TACR3 (tachykinin receptor 3)
- TPM1 (tropomyosin 1)
- UTS2 (urotensin 2)
- YWHAE (tyrosine 3-monooxygenase/tryptophan 5-monooxygenase activation protein epsilon)

Set: regulation of heart rate
Any process that modulates the frequency or rate of heart contraction. (Gene Ontology, GO_0002027)
Link: http://amigo.geneontology.org/amigo/term/GO:0002027
